locomotor rhythm
Rattus norvegicus, Gene Ontology annotations

The rhythm of the locomotor activity of an organism during its 24 hour activity cycle.

Identifier: GO:0045475
Parent terms: is a locomotory behavior; is a circadian behavior
Aspect: biological process
Evidence codes: IDA direct assay; IEA electronic annotation; ISO sequence orthology; ISS sequence or structural similarity

Genes annotated directly (6):
- Ciart (circadian associated repressor of transcription): involved in, IEA; ISO
- Mc3r (melanocortin 3 receptor): involved in, ISS; IEA; ISO
- Mup4l1 (major urinary protein 4 like 1): involved in, ISS
- Nms (neuromedin S): acts upstream of or within, IDA PMID:15635449
- Pln (phospholamban): involved in, ISS; IEA; ISO
- Usp2 (ubiquitin specific peptidase 2): involved in, ISS; IEA; ISO

Genes annotated directly: involved in, ISO (4):
- Cntnap2 (contactin associated protein 2)
- Kcnd2 (potassium voltage-gated channel subfamily D member 2)
- Ncoa2 (nuclear receptor coactivator 2)
- Pten (phosphatase and tensin homolog)

Genes annotated directly: acts upstream of or within, ISO (5):
Naglu, Kcnma1, Npas2, Rogdi, Ankfn1

Genes annotated directly: involved in, ISS; ISO (5):
Egr1 Id2 Mapk10 Mta1 Ncor1
